Gene set: 16357179-Table2
Species: Homo sapiens
Database: Harmonizome dataset GeneSigDB Published Gene Signatures
Study: PMID:16357179
Link: http://genesigdb.org/genesigdb/signaturedetail.jsp?signatureId=16357179-Table2
Set type: PubMedID
Association: gene-PubMedID associations by PubMedID of publication reporting gene signature
Measurement: association by data aggregation

Genes (125):
- AGL (amylo-alpha-1,6-glucosidase and 4-alpha-glucanotransferase)
- ALDH5A1 (aldehyde dehydrogenase 5 family member A1)
- ALDH6A1 (aldehyde dehydrogenase 6 family member A1)
- ATF3 (activating transcription factor 3)
- ATM (ATM serine/threonine kinase)
- ATR (ATR checkpoint kinase)
- BACH1 (BTB domain and CNC homolog 1)
- BAG3 (BAG cochaperone 3)
- BIRC5 (baculoviral IAP repeat containing 5)
- BNIP3 (BCL2 interacting protein 3)
- BNIP3L (BCL2 interacting protein 3 like)
- CANX (calnexin)
- CASP3 (caspase 3)
- CBFB (core-binding factor subunit beta)
- CCNJ (cyclin J)
- CDC16 (cell division cycle 16)
- CDC25C (cell division cycle 25C)
- CDC27 (cell division cycle 27)
- CDC5L (cell division cycle 5 like)
- CDCA2 (cell division cycle associated 2)
- CDK19 (cyclin dependent kinase 19)
- CDK2 (cyclin dependent kinase 2)
- CDKN1B (cyclin dependent kinase inhibitor 1B)
- CTH (cystathionine gamma-lyase)
- CUL3 (cullin 3)
- CYB5R1 (cytochrome b5 reductase 1)
- DAPK3 (death associated protein kinase 3)
- DDIT3 (DNA damage inducible transcript 3)
- DDIT4 (DNA damage inducible transcript 4)
- DEDD2 (death effector domain containing 2)
- DFFB (DNA fragmentation factor subunit beta)
- DHCR7 (7-dehydrocholesterol reductase)
- DNAJB1 (DnaJ heat shock protein family (Hsp40) member B1)
- DNAJB4 (DnaJ heat shock protein family (Hsp40) member B4)
- DNAJB6 (DnaJ heat shock protein family (Hsp40) member B6)
- DNAJC3 (DnaJ heat shock protein family (Hsp40) member C3)
- E2F1 (E2F transcription factor 1)
- E2F3 (E2F transcription factor 3)
- EGLN1 (egl-9 family hypoxia inducible factor 1)
- ELP1 (elongator acetyltransferase complex subunit 1)
- ENO1 (enolase 1)
- FADD (Fas associated via death domain)
- FAIM (Fas apoptotic inhibitory molecule)
- FAM162A (family with sequence similarity 162 member A)
- FASN (fatty acid synthase)
- FOXO3 (forkhead box O3)
- GCLM (glutamate-cysteine ligase modifier subunit)
- GLS (glutaminase)
- GPT2 (glutamic--pyruvic transaminase 2)
- GSR (glutathione-disulfide reductase)
- HBP1 (HMG-box transcription factor 1)
- HILPDA (hypoxia inducible lipid droplet associated)
- HIPK1 (homeodomain interacting protein kinase 1)
- HLTF (helicase like transcription factor)
- HMOX1 (heme oxygenase 1)
- HRK (harakiri, BCL2 interacting protein)
- HSP90AB1 (heat shock protein 90 alpha family class B member 1)
- HSPA1B (heat shock protein family A (Hsp70) member 1B)
- HSPA4 (heat shock protein family A (Hsp70) member 4)
- HSPA4L (heat shock protein family A (Hsp70) member 4 like)
- HSPB1 (heat shock protein family B (small) member 1)
- HSPD1 (heat shock protein family D (Hsp60) member 1)
- HSPH1 (heat shock protein family H (Hsp110) member 1)
- ID2 (inhibitor of DNA binding 2)
- IKBKE (inhibitor of nuclear factor kappa B kinase subunit epsilon)
- IRF2BP2 (interferon regulatory factor 2 binding protein 2)
- JUND (JunD proto-oncogene, AP-1 transcription factor subunit)
- MDM2 (MDM2 proto-oncogene)
- MOB1A (MOB kinase activator 1A)
- MT1E (metallothionein 1E)
- MT1F (metallothionein 1F)
- MT1G (metallothionein 1G)
- MT1H (metallothionein 1H)
- MT1X (metallothionein 1X)
- MT2A (metallothionein 2A)
- MYD88 (MYD88 innate immune signal transduction adaptor)
- NADK (NAD kinase)
- NF1 (neurofibromin 1)
- NISCH (nischarin)
- NR1D2 (nuclear receptor subfamily 1 group D member 2)
- P4HB (prolyl 4-hydroxylase subunit beta)
- PDCD11 (programmed cell death 11)
- PDCD4 (programmed cell death 4)
- PDCD5 (programmed cell death 5)
- PFKFB3 (6-phosphofructo-2-kinase/fructose-2,6-biphosphatase 3)
- PFKFB4 (6-phosphofructo-2-kinase/fructose-2,6-biphosphatase 4)
- PGK1 (phosphoglycerate kinase 1)
- PHTF2 (putative homeodomain transcription factor 2)
- PIAS1 (protein inhibitor of activated STAT 1)
- PMAIP1 (phorbol-12-myristate-13-acetate-induced protein 1)
- PRKACB (protein kinase cAMP-activated catalytic subunit beta)
- PRKCD (protein kinase C delta)
- PRKD2 (protein kinase D2)
- PRKDC (protein kinase, DNA-activated, catalytic subunit)
- PTRH2 (peptidyl-tRNA hydrolase 2)
- RB1 (RB transcriptional corepressor 1)
- RELB (RELB proto-oncogene, NF-kB subunit)
- SELENOW (selenoprotein W)
- SESN2 (sestrin 2)
- SLC16A1 (solute carrier family 16 member 1)
- SLC16A6 (solute carrier family 16 member 6)
- SLC1A4 (solute carrier family 1 member 4)
- SLC30A1 (solute carrier family 30 member 1)
- SLC38A2 (solute carrier family 38 member 2)
- SLC39A10 (solute carrier family 39 member 10)
- SLC39A14 (solute carrier family 39 member 14)
- SLC39A9 (solute carrier family 39 member 9)
- SLC3A2 (solute carrier family 3 member 2)
- SLC43A1 (solute carrier family 43 member 1)
- SLC7A1 (solute carrier family 7 member 1)
- SLC7A11 (solute carrier family 7 member 11)
- SMARCA4 (SWI/SNF related BAF chromatin remodeling complex subunit ATPase 4)
- SMARCA5 (SNF2 related chromatin remodeling ATPase 5)
- TAGAP (T cell activation RhoGTPase activating protein)
- TFRC (transferrin receptor)
- TNFAIP8 (TNF alpha induced protein 8)
- TNFRSF10B (TNF receptor superfamily member 10b)
- TNFRSF17 (TNF receptor superfamily member 17)
- TNFRSF1A (TNF receptor superfamily member 1A)
- TNFSF8 (TNF superfamily member 8)
- TNIP2 (TNFAIP3 interacting protein 2)
- TRIB3 (tribbles pseudokinase 3)
- TXNRD1 (thioredoxin reductase 1)
- VEGFA (vascular endothelial growth factor A)
- VHL (von Hippel-Lindau tumor suppressor)
